Organism: Homo sapiens
Source: ChEA3 tissue library, hematopoietic
Content: genes co-expressed with the factor in samples of this tissue

Co-expressed genes (300):
VN1R92P, PRAMEF10, IGHVIII-67-2, USP9YP27, SPANXN3, CT476828.1, CT476828.10, CT476828.12, CT476828.13, CT476828.14, CT476828.16, CT476828.17, CT476828.18, CT476828.19, CT476828.2, CT476828.23, CT476828.24, CT476828.25, CT476828.3, CT476828.4, CT476828.6, CT476828.9, RP11-93K22.7, AC006133.7, RP11-272G22.1,
CYCSP8, TUBB8P5, OR10J7P, CPXCR1, PGAM1P9, OR2M7, CST11, SLC20A1P1, FSHB, RP11-56P9.8, RAB28P3, DPP3P1, RP11-7G12.2, DUX4L8, EEF1A1P40, PNLIP, MTND4P31, CA15P2, SOX3, VN1R34P, SSU72L4, RP11-118M12.1, LMAN1L, AQP12A, MTHFR,
RP11-795A2.3, RP13-26D14.2, RP11-305A4.5, OR4D10, ADAM3B, OR11K2P, TAS2R2, FAM166AP9, MBD3L4, TRBV25OR9-2, SLC9B1P3, C11orf16, RP11-852E15.1, SLC22A7, OR1F2P, DUX4L20, DUX4L22, DUX4L23, DUX4L24, DUX4L25, RP11-81M19.3, H2AB3, CH507-9B2.9, CH507-236L23.5, RP11-275N1.3,
CLUHP5, HNRNPCP9, C2CD4D, DBX2, RP11-64D22.5, MTCYBP31, YBX1P5, GMPSP1, MBD3L3, PLK5, PPATP2, ORAI2, AQP12B, HNRNPDLP4, TRIM51DP, RP11-809H16.3, OR4U1P, OR10H3, RP11-707M1.7, CICP11, AC007742.3, ELOCP26, HM190170.1, RP11-404F10.6, MTND5P18,
CLEC9A, RP11-572M11.2, TRIM64DP, PCBP3, SPTLC1P3, SCML2P1, RP11-62H7.3, RPS2P25, NF1P12, RP11-294C11.3, ALG5, RP11-506H20.2, ZDBF2, OR7E129P, CTD-2355J17.2, RP11-520H14.1, SDR9C7, TMEM139, ANHX, HOXD3, HDHD3, RP11-748L13.7, EBLN1, TMEM202, HMGCS2,
ELOCP22, PRSS38, IFNA13, HSPA8P18, RPL36AP35, LETM1P2, RP11-723O4.3, SOAT2, RNF7, LRRTM1, PABPC1P12, KARS1P1, CDY5P, CDY9P, OR7E23P, UCN2, RP11-557J10.3, RPL5P4, PAX2, RP11-395C3.1, ZNF840P, NCBP3, AC130360.8, AC125238.2, RP4-609E1.2,
CSMD1, SMLR1, TRIP11, RP4-801G22.3, OR4K14, ACTR5, NHLH2, HOMER2P2, RP11-438P9.2, FAM166AP5, AP000593.5, SLC22A24, HAL, CSNK1G1, AP000357.4, CTBP2P1, DAO, RP11-115D7.3, PDXDC1, PSMD8P1, OCSTAMP, KPNA7, SNX18P10, RP11-416N13.1, UGT2B24P,
DRD2, RPSAP55, CBX1P3, NDUFB3, BCAR1, SAGE4P, RP11-269M20.1, CTC-459F4.7, BCL2L2-PABPN1, GFI1, KB-1247B1.1, MROH4P, NOP14, RP11-35D5.4, SCRT2, USP17L20, NEK2P4, FAM27D1, RP5-1097F14.1, RP5-1115A15.2, POU4F3, NUTM1, RP5-1024G6.9, MTCO3P20, CAPN13,
MGAT4D, LAX1, CDC37, ZNF736P1Y, NPIPB7, CFAP47, SRP54-AS1, CBX1, CCDC7, RP11-702L6.1, KRT8P4, OR2T12, G6PC2, SETP14, GOLGA6A, TIAM1, SLTM, USF3, TXNDC2, CYB5R1, OR5BJ1P, RRM2P2, ATP8A2P3, OTUD1, RP11-511I11.2,
HHAT, XKR7, PCDHGA4, AP2A2, FAM135B, GMNC, PCDHGA3, RP11-174O3.3, HASPIN, TMEFF1, TUBG1P, USP26, SPDYE4, AMMECR1L, RAD23BP3, SDAD1P2, RSPO3, CSPG4P13, RP11-58A17.3, PRDM10, CTD-2026G22.1, CDH13, AC008264.4, PRAMEF14, PRSS51,
RP11-72H11.1, PCDHGA2, ZGRF1, EFCAB9, GLRA3, SEMA5B, SPDYE7P, TBX1, RP11-814E24.3, CORO2A, DLX4, EPHB3, RP11-451H23.1, SLC1A7, PCDHGB3, SLC25A5, C16orf96, RP11-211N8.6, USP17L7, AL355480.3, PPP1R26P4, OR56A5, RP11-244F12.1, VN2R3P, CNBD1,
CTD-3006G17.2, ARID4A, DRP2, RP3-403A15.1, RPL29P30, RP11-457M11.6, CYLC1, TRIM49, LMX1A, INSM2, UBE2V1P2, SLITRK2, CDH17, NLRP4, SRPX2, CH17-184J24.1, ZNF518A, RP11-416L21.2, POTEA, C1orf185, PPP1R2, REXO1L12P, TBX6, RP11-1217F2.17, HMX1

Transcription factor: ASCL3 (achaete-scute family bHLH transcription factor 3)
